microRNA set: Lewy body (GO:0097413)
Species: Mus musculus
Database: miEAA, GO Annotations indirect mature

microRNAs (4):
mmu-miR-20a-5p, mmu-miR-106a-5p, mmu-miR-93-5p, mmu-miR-17-5p
